glucuronylgalactosylproteoglycan 4-beta-N-acetylgalactosaminyltransferase activity
Gallus gallus, Gene Ontology annotations

Catalysis of the reaction: D-glucuronyl-1,3-beta-D-galactosylproteoglycan + UDP-N-acetylgalactosamine = N-acetyl-D-galactosaminyl-1,4-beta-D-glucuronyl-1,3-beta-D-galactosylproteoglycan + UDP.

Identifier: GO:0047237
Synonyms: glucuronylgalactosylproteoglycan beta-1,4-N-acetylgalactosaminyltransferase activity; N-acetylgalactosaminyltransferase I activity
Parent terms: is a acetylgalactosaminyltransferase activity
Aspect: molecular function
Evidence codes: IEA electronic annotation

Genes annotated directly (2):
- CSGALNACT1 (chondroitin sulfate N-acetylgalactosaminyltransferase 1): enables, IEA
- CSGALNACT2 (chondroitin sulfate N-acetylgalactosaminyltransferase 2): enables, IEA
